Organism: Homo sapiens
Source: Probes & Drugs

Targets (4):
- CYP2D6 (cytochrome P450 family 2 subfamily D member 6 (gene/pseudogene)): biochemical pActivity 7.22
- SLC6A2 (solute carrier family 6 member 2): cellular pActivity 7.1
- SLC6A3 (solute carrier family 6 member 3): cellular pActivity 7.5
- SLC6A4 (solute carrier family 6 member 4): cellular pActivity 8.4

Compound: PD182379
